GO term: (+)-beta-chamigrene synthase activity
Species: Arabidopsis thaliana
Database: Gene Ontology annotations
Description: Catalysis of the reaction: (2E,6E)-farnesyl diphosphate = (+)-beta-chamigrene + diphosphate.
Identifier: GO:0102883
Parent terms: is a carbon-oxygen lyase activity, acting on phosphates
Aspect: molecular function
Evidence codes: EXP inferred from experiment; IEA electronic annotation

Genes annotated directly (1):
- AT5G44630 (Terpenoid cyclases/Protein prenyltransferases superfamily protein): enables, EXP PMID:15918888; IEA
